Organism: Homo sapiens
Source: Harmonizome dataset GO Biological Process Annotations
Set type: biological process
Association: gene-biological process associations from curated gene annotations
Measurement: association by literature curation

Genes (9):
CYBA, CYBB, CYP1A1, CYP1A2, DUOX1, MAOB, NCF1, SOD1, SOD2

Gene list: hydrogen peroxide biosynthetic process
The chemical reactions and pathways resulting in the formation of hydrogen peroxide (H2O2), a potentially harmful byproduct of aerobic cellular respiration which can cause damage to DNA. (Gene Ontology, GO_0050665)
Link: http://amigo.geneontology.org/amigo/term/GO:0050665
